ErbB receptor signaling network
Rattus norvegicus, NCI-Nature Pathway Interaction Database, Enrichment Map gene sets

Note: members projected from human orthologs

Genes (15):
Erbb4, Nrg2, Ereg, Egfr, Tgfa, Nrg3, Areg, Egf, Hbegf, Erbb2, Nrg4, Nrg1, Hsp90aa1, Btc, Erbb3
